cephradine
Homo sapiens, Probes & Drugs

Targets (5):
- FBXO3 (F-box protein 3): biochemical pActivity 5.1
- KDM4E (lysine demethylase 4E): biochemical pActivity 4.6
- KMT2A (lysine methyltransferase 2A): biochemical pActivity 4.55
- MAPT (microtubule associated protein tau): biochemical pActivity 4.7
- MEN1 (menin 1): biochemical pActivity 4.55
